Organism: Homo sapiens
Source: Enrichr library DisGeNET
Set type: genes associated with a disease
Resource: https://www.disgenet.org

Genes (293):
ABCA12, ABCB6, ABCD1, ACSL4, ACTG1, ACVR1, AHSG, AIFM1, AK2, AKT1, ALOX12B, ALOXE3, AMMECR1, AP1S1, APOE, ARID1A, ARID1B, ARID2, ARSB, ARSL, ASPA, ATP8B1, BCL2L1, BCOR, BCS1L,
BPNT2, BRAF, BTD, BTK, CABP2, CACNA1D, CACNA2D2, CDC45, CDH23, CDKL5, CEACAM16, CERS3, CERT1, CHD4, CHD7, CHST14, CHST3, CLCN7, CLDN14, COCH, COL10A1, COL1A1, COL1A2, COL2A1, COL4A3,
COL4A4, COL4A6, COL9A3, COLEC10, COLEC11, COQ7, CREBBP, CTSA, DACT1, DDX11, DFNA18, DFNB45, DHCR7, DNMT1, EBP, EDN3, EDNRB, ELMOD3, EP300, EPO, ERCC2, ERCC3, ERCC4, ERCC5, ERCC6,
ESPN, ESRRB, EXOSC8, EYA1, EYA4, FANCA, FANCC, FANCD2, FANCE, FGFR2, FGFR3, FIG4, FLCN, FLNA, FMR1, FOXC1, FOXG1, FUCA1, G6PC3, GAA, GABBR2, GALC, GALNS, GBA1, GCH1,
GDF3, GDF6, GIPC3, GJB2, GJB3, GJB6, GLB1, GNAS, GNS, GPC3, GPC4, GRM7, GRXCR1, GSDME, GUSB, HARS1, HCCS, HGSNAT, IDS, IDUA, IQGAP2, ITGB6, ITM2B, KARS1, KAT6B,
KCNE5, KCNQ4, KDM6A, KMT2D, KRAS, KYNU, L2HGDH, LETM1, LIG4, LMNB2, LRP4, LRTOMT, MANBA, MARS2, MASP1, MBTPS2, MCTP2, MECP2, MED12, MEOX1, MGP, MIR96, MITF, MORC2, MSRB3,
MT-ATP8, MT-ND4, MT-TL1, MT-TS1, MYCN, MYH3, MYH9, MYO6, MYO7A, NAA10, NAGA, NAGLU, NALCN, NAT2, NDRG1, NELFA, NFIX, NIPAL4, NLRP3, NOTCH2, NR4A2, NSD2, NSUN2, NTF3, NTNG1,
NUS1, NXN, OFD1, OPA1, ORC1, OTOF, OTOG, OTOGL, OTUD6B, P2RX2, PAX3, PCDH15, PCLO, PDE4D, PEPD, PEX13, PIEZO1, PIGA, PIGL, PIK3CA, PITX2, PJVK, PLA2G6, PLOD3, PMP22,
PNPLA1, PNPT1, POLA1, PORCN, POU4F3, PPP1R15B, PQBP1, PRDM5, PRKAR1A, PRPS1, PTEN, PTH1R, PTPRQ, PYCR2, RAI1, RDX, RECQL4, RFT1, RMND1, ROR2, RPGR, RPL11, RRM2B, RSPO1, RUNX2,
SALL1, SALL4, SC5D, SDHB, SDHC, SDHD, SEMA3E, SF3B4, SGSH, SH3PXD2B, SH3TC2, SIN3A, SIX1, SIX5, SLC26A2, SLC26A4, SLC29A3, SLC33A1, SMAD4, SMARCA4, SMARCB1, SMARCE1, SNX10, SOD1, SOST,
SOX10, SOX11, SOX2, SOX9, SRP72, STAMBP, STAT1, STRC, STXBP1, SUMF1, TBC1D24, TBX15, TBX22, TCF12, TCIRG1, TECTA, TELO2, TGFB1, TGM1, THRB, TINF2, TJP2, TK2, TLR4, TMIE,
TMPRSS3, TNC, TNFRSF11A, TNFRSF11B, TNFSF11, TP63, TRIOBP, TTR, TWIST1, TWIST2, TWNK, VPS11, WAC, WFS1, WHRN, ZBTB20, ZIC1, ZNF469

Gene list: hearing impairment
